# negative regulation of intrinsic apoptotic signaling pathway in response to hydrogen peroxide

Organism: Rattus norvegicus
Source: Gene Ontology annotations
Aspect: biological process
Evidence codes: IDA direct assay; IEA electronic annotation; IMP mutant phenotype; ISO sequence orthology

Any process that stops, prevents or reduces the frequency, rate or extent of intrinsic apoptotic signaling pathway in response to hydrogen peroxide.

Genes annotated directly (7):
- Mir133a1 (microRNA 133a-1): involved in, IDA (occurs in cardiac muscle cell) PMID:25066695
- Pink1 (PTEN induced kinase 1): involved in, IEA; ISO
- Trap1 (TNF receptor-associated protein 1): involved in, IMP PMID:17579517
- Park7 (Parkinsonism associated deglycase): involved in, ISO
- Ca3 (carbonic anhydrase 3): involved in, IMP PMID:29559661
- Rack1 (receptor for activated C kinase 1): involved in, IEA; ISO
- Hsph1 (heat shock protein family H (Hsp110) member 1): acts upstream of or within, ISO

Further genes annotated to more specific terms (1):
Akt1

Identifier: GO:1903751
Synonyms: down regulation of hydrogen peroxide-induced intrinsic apoptotic signaling pathway; down regulation of intrinsic apoptotic signaling pathway in response to H2O2; down regulation of intrinsic apoptotic signaling pathway in response to hydrogen peroxide; down-regulation of hydrogen peroxide-induced intrinsic apoptotic signaling pathway; down-regulation of intrinsic apoptotic signaling pathway in response to H2O2; down-regulation of intrinsic apoptotic signaling pathway in response to hydrogen peroxide
Parent terms: is a negative regulation of hydrogen peroxide-mediated programmed cell death; is a negative regulation of oxidative stress-induced intrinsic apoptotic signaling pathway; is a regulation of intrinsic apoptotic signaling pathway in response to hydrogen peroxide
Regulates: negatively regulates intrinsic apoptotic signaling pathway in response to hydrogen peroxide
Child terms with annotated genes: negative regulation of hydrogen peroxide-induced neuron intrinsic apoptotic signaling pathway (3)
